GO term: cellular response to peptidoglycan
Species: Gallus gallus
Database: Gene Ontology annotations
Description: Any process that results in a change in state or activity of a cell (in terms of movement, secretion, enzyme production, gene expression, etc.) as a result of a peptidoglycan stimulus. Peptidoglycan is a bacterial cell wall macromolecule.
Identifier: GO:0071224
Parent terms: is a response to peptidoglycan; is a cellular response to molecule of bacterial origin; is a cellular response to nitrogen compound; is a cellular response to oxygen-containing compound
Aspect: biological process
Evidence codes: IEA electronic annotation

Genes annotated directly (1):
- IRF5 (interferon regulatory factor 5): involved in, IEA
